# MLL3/4 complex (GO:0044666)

Organism: Homo sapiens
Source: miEAA, GO Annotations indirect mature

microRNAs (385):
hsa-let-7a-5p, hsa-let-7b-5p, hsa-let-7c-5p, hsa-let-7d-5p, hsa-let-7e-5p, hsa-let-7f-5p, hsa-let-7g-5p, hsa-let-7i-5p, hsa-miR-1-3p, hsa-miR-101-3p, hsa-miR-103a-3p, hsa-miR-106a-5p, hsa-miR-106b-3p, hsa-miR-106b-5p, hsa-miR-10b-5p, hsa-miR-1178-3p, hsa-miR-1182, hsa-miR-1185-5p, hsa-miR-1203, hsa-miR-122-5p, hsa-miR-1224-3p, hsa-miR-1224-5p, hsa-miR-1227-5p, hsa-miR-1229-3p, hsa-miR-1233-5p,
hsa-miR-1236-3p, hsa-miR-124-5p, hsa-miR-1252-3p, hsa-miR-1253, hsa-miR-125a-3p, hsa-miR-125b-2-3p, hsa-miR-125b-5p, hsa-miR-1267, hsa-miR-127-5p, hsa-miR-1275, hsa-miR-128-3p, hsa-miR-1286, hsa-miR-1294, hsa-miR-1296-3p, hsa-miR-1299, hsa-miR-1301-3p, hsa-miR-1306-5p, hsa-miR-130b-3p, hsa-miR-130b-5p, hsa-miR-134-5p, hsa-miR-139-5p, hsa-miR-143-5p, hsa-miR-146a-3p, hsa-miR-146a-5p, hsa-miR-146b-5p,
hsa-miR-148a-3p, hsa-miR-148b-3p, hsa-miR-149-3p, hsa-miR-152-3p, hsa-miR-15a-5p, hsa-miR-15b-5p, hsa-miR-16-5p, hsa-miR-17-5p, hsa-miR-185-3p, hsa-miR-186-5p, hsa-miR-18a-3p, hsa-miR-18a-5p, hsa-miR-1913, hsa-miR-1915-3p, hsa-miR-193b-3p, hsa-miR-195-5p, hsa-miR-196a-5p, hsa-miR-196b-5p, hsa-miR-202-3p, hsa-miR-20a-5p, hsa-miR-20b-5p, hsa-miR-210-5p, hsa-miR-216b-3p, hsa-miR-218-5p, hsa-miR-222-3p,
hsa-miR-224-5p, hsa-miR-2277-5p, hsa-miR-26b-5p, hsa-miR-27a-3p, hsa-miR-27b-3p, hsa-miR-296-3p, hsa-miR-29a-3p, hsa-miR-29b-3p, hsa-miR-29c-3p, hsa-miR-301a-5p, hsa-miR-301b-5p, hsa-miR-302a-5p, hsa-miR-30b-5p, hsa-miR-30c-1-3p, hsa-miR-30c-5p, hsa-miR-3118, hsa-miR-3124-3p, hsa-miR-3126-5p, hsa-miR-3127-3p, hsa-miR-3135b, hsa-miR-3136-5p, hsa-miR-3147, hsa-miR-3151-5p, hsa-miR-3153, hsa-miR-3155a,
hsa-miR-3155b, hsa-miR-3175, hsa-miR-3178, hsa-miR-3189-5p, hsa-miR-3199, hsa-miR-32-5p, hsa-miR-320a-3p, hsa-miR-324-3p, hsa-miR-328-5p, hsa-miR-331-3p, hsa-miR-335-5p, hsa-miR-339-5p, hsa-miR-33a-5p, hsa-miR-342-3p, hsa-miR-346, hsa-miR-34a-5p, hsa-miR-34c-5p, hsa-miR-3605-5p, hsa-miR-361-5p, hsa-miR-3616-3p, hsa-miR-3620-3p, hsa-miR-3646, hsa-miR-3648, hsa-miR-3652, hsa-miR-3660,
hsa-miR-3663-3p, hsa-miR-3663-5p, hsa-miR-367-5p, hsa-miR-3679-5p, hsa-miR-371a-5p, hsa-miR-371b-5p, hsa-miR-372-5p, hsa-miR-373-5p, hsa-miR-374a-5p, hsa-miR-381-5p, hsa-miR-3914, hsa-miR-3915, hsa-miR-3921, hsa-miR-3928-3p, hsa-miR-3934-3p, hsa-miR-3934-5p, hsa-miR-3940-3p, hsa-miR-423-5p, hsa-miR-424-5p, hsa-miR-4260, hsa-miR-4283, hsa-miR-4284, hsa-miR-4287, hsa-miR-4292, hsa-miR-4300,
hsa-miR-4308, hsa-miR-4328, hsa-miR-4422, hsa-miR-4427, hsa-miR-4430, hsa-miR-4433a-3p, hsa-miR-4436b-3p, hsa-miR-4439, hsa-miR-4446-5p, hsa-miR-4447, hsa-miR-4458, hsa-miR-4466, hsa-miR-4469, hsa-miR-4472, hsa-miR-4481, hsa-miR-4489, hsa-miR-4492, hsa-miR-4498, hsa-miR-449a, hsa-miR-449b-3p, hsa-miR-449b-5p, hsa-miR-4500, hsa-miR-4501, hsa-miR-4505, hsa-miR-4510,
hsa-miR-4513, hsa-miR-4515, hsa-miR-4524a-3p, hsa-miR-4524b-3p, hsa-miR-4525, hsa-miR-4526, hsa-miR-4527, hsa-miR-4632-3p, hsa-miR-4632-5p, hsa-miR-4639-3p, hsa-miR-4652-5p, hsa-miR-4653-5p, hsa-miR-4660, hsa-miR-4663, hsa-miR-4665-5p, hsa-miR-4680-3p, hsa-miR-4685-3p, hsa-miR-4689, hsa-miR-4698, hsa-miR-4700-3p, hsa-miR-4706, hsa-miR-4711-3p, hsa-miR-4722-5p, hsa-miR-4723-5p, hsa-miR-4726-3p,
hsa-miR-4728-5p, hsa-miR-4731-5p, hsa-miR-4737, hsa-miR-4745-5p, hsa-miR-4746-5p, hsa-miR-4749-3p, hsa-miR-4749-5p, hsa-miR-4758-3p, hsa-miR-4767, hsa-miR-4768-5p, hsa-miR-4778-3p, hsa-miR-4781-3p, hsa-miR-4796-3p, hsa-miR-484, hsa-miR-486-3p, hsa-miR-494-3p, hsa-miR-497-5p, hsa-miR-5001-5p, hsa-miR-5003-3p, hsa-miR-5010-5p, hsa-miR-5047, hsa-miR-505-5p, hsa-miR-5089-5p, hsa-miR-510-3p, hsa-miR-513a-5p,
hsa-miR-5187-3p, hsa-miR-5197-3p, hsa-miR-519a-3p, hsa-miR-519b-3p, hsa-miR-519c-3p, hsa-miR-519d-3p, hsa-miR-520d-5p, hsa-miR-524-5p, hsa-miR-526b-3p, hsa-miR-526b-5p, hsa-miR-552-3p, hsa-miR-5584-5p, hsa-miR-5585-3p, hsa-miR-5589-5p, hsa-miR-5591-5p, hsa-miR-5698, hsa-miR-5699-5p, hsa-miR-570-3p, hsa-miR-5787, hsa-miR-580-3p, hsa-miR-581, hsa-miR-589-5p, hsa-miR-592, hsa-miR-597-3p, hsa-miR-603,
hsa-miR-6090, hsa-miR-610, hsa-miR-6127, hsa-miR-6128, hsa-miR-6129, hsa-miR-6130, hsa-miR-6131, hsa-miR-6133, hsa-miR-6134, hsa-miR-615-3p, hsa-miR-615-5p, hsa-miR-616-5p, hsa-miR-619-5p, hsa-miR-625-5p, hsa-miR-646, hsa-miR-6499-3p, hsa-miR-6503-5p, hsa-miR-6506-5p, hsa-miR-6509-5p, hsa-miR-651-5p, hsa-miR-6511a-3p, hsa-miR-6511b-3p, hsa-miR-6512-3p, hsa-miR-6515-3p, hsa-miR-6516-5p,
hsa-miR-652-3p, hsa-miR-6719-3p, hsa-miR-6720-5p, hsa-miR-6726-5p, hsa-miR-6729-3p, hsa-miR-6730-3p, hsa-miR-6731-5p, hsa-miR-6733-5p, hsa-miR-6735-5p, hsa-miR-6739-5p, hsa-miR-6741-5p, hsa-miR-6746-3p, hsa-miR-6746-5p, hsa-miR-6748-5p, hsa-miR-675-5p, hsa-miR-6753-3p, hsa-miR-6756-3p, hsa-miR-6759-5p, hsa-miR-6764-5p, hsa-miR-6770-5p, hsa-miR-6771-5p, hsa-miR-6777-5p, hsa-miR-6778-5p, hsa-miR-6780a-3p, hsa-miR-6783-5p,
hsa-miR-6784-3p, hsa-miR-6785-5p, hsa-miR-6791-5p, hsa-miR-6793-5p, hsa-miR-6795-5p, hsa-miR-6804-5p, hsa-miR-6807-5p, hsa-miR-6808-3p, hsa-miR-6809-3p, hsa-miR-6814-5p, hsa-miR-6817-3p, hsa-miR-6824-5p, hsa-miR-6825-5p, hsa-miR-6826-5p, hsa-miR-6827-5p, hsa-miR-6828-5p, hsa-miR-6832-3p, hsa-miR-6833-3p, hsa-miR-6834-5p, hsa-miR-6835-3p, hsa-miR-6838-5p, hsa-miR-6840-3p, hsa-miR-6846-3p, hsa-miR-6849-3p, hsa-miR-6852-5p,
hsa-miR-6855-3p, hsa-miR-6857-3p, hsa-miR-6858-5p, hsa-miR-6859-3p, hsa-miR-6862-3p, hsa-miR-6865-3p, hsa-miR-6867-3p, hsa-miR-6870-5p, hsa-miR-6873-3p, hsa-miR-6875-3p, hsa-miR-6875-5p, hsa-miR-6879-5p, hsa-miR-6881-3p, hsa-miR-6883-5p, hsa-miR-6885-5p, hsa-miR-6887-5p, hsa-miR-6889-5p, hsa-miR-708-5p, hsa-miR-7107-3p, hsa-miR-7109-5p, hsa-miR-7110-3p, hsa-miR-7111-3p, hsa-miR-7111-5p, hsa-miR-7113-3p, hsa-miR-7152-3p,
hsa-miR-7153-5p, hsa-miR-7156-3p, hsa-miR-744-5p, hsa-miR-760, hsa-miR-762, hsa-miR-764, hsa-miR-766-3p, hsa-miR-767-5p, hsa-miR-7704, hsa-miR-7843-5p, hsa-miR-7854-3p, hsa-miR-7855-5p, hsa-miR-7973, hsa-miR-8052, hsa-miR-8055, hsa-miR-8063, hsa-miR-8085, hsa-miR-8485, hsa-miR-873-5p, hsa-miR-875-3p, hsa-miR-877-3p, hsa-miR-877-5p, hsa-miR-9-3p, hsa-miR-9-5p, hsa-miR-920,
hsa-miR-92a-1-5p, hsa-miR-92a-2-5p, hsa-miR-92a-3p, hsa-miR-92b-3p, hsa-miR-93-3p, hsa-miR-93-5p, hsa-miR-934, hsa-miR-940, hsa-miR-941, hsa-miR-98-5p
